Organism: Mus musculus
Source: MSigDB 2026.2.Mm, GO biological process

Members (10):
Il12a, Il12b, Il12rb1, Il12rb2, Il18, Il23a, Jak2, Rasal3, Tyk2, Zbtb7b

Set: GOBP_REGULATION_OF_NK_T_CELL_PROLIFERATION
regulation of NK T cell proliferation
Exact source: GO:0051140
